U4atac snRNP (GO:0005690)
Homo sapiens, miEAA, GO Annotations indirect mature

microRNAs (33):
hsa-miR-484 hsa-miR-4525 hsa-miR-6785-5p hsa-miR-5010-5p hsa-miR-6794-5p hsa-miR-4733-3p hsa-miR-1249-5p hsa-miR-149-3p hsa-miR-1226-3p hsa-miR-6507-3p hsa-miR-6130 hsa-miR-6124 hsa-miR-4716-3p hsa-miR-23b-3p hsa-miR-6127 hsa-miR-6133 hsa-miR-383-3p hsa-miR-4510 hsa-miR-197-3p hsa-miR-6129 hsa-miR-4476 hsa-miR-4728-5p hsa-miR-5588-3p hsa-miR-6797-5p hsa-miR-193b-3p
hsa-miR-6883-5p hsa-miR-3179 hsa-miR-766-5p hsa-miR-92a-3p hsa-miR-3202 hsa-miR-6873-5p hsa-miR-6876-5p hsa-miR-2467-3p
